Organism: Xenopus tropicalis
Source: Gene Ontology annotations
Aspect: cellular component
Evidence codes: IEA electronic annotation

Genes annotated directly: located in, IEA (16):
adcy8, ap1m1, ap1m2, ap3b1, ap3b2, atp6ap2, atp6v0a1, atp6v0b, atp6v0c, atp6v1b2, atp6v1d, atp6v1h, dbnl, necap1, necap2, reep6

Further genes annotated to more specific terms (23):
- aftph (aftiphilin)
- ap1b1 (adaptor related protein complex 1 subunit beta 1)
- ap1g1 (adaptor related protein complex 1 subunit gamma 1)
- ap1g2 (adaptor related protein complex 1 subunit gamma 2)
- ap1s1 (adaptor related protein complex 1 subunit sigma 1)
- ap1s2 (adaptor related protein complex 1 subunit sigma 2)
- ap1s3 (adaptor related protein complex 1 subunit sigma 3)
- ap2a1 (adaptor related protein complex 2 subunit alpha 1)
- ap2a2 (adaptor related protein complex 2 subunit alpha 2)
- ap2b1 (adaptor related protein complex 2 subunit beta 1)
- ap2m1 (adaptor related protein complex 2 subunit mu 1)
- ap2s1 (adaptor related protein complex 2 subunit sigma 1)
- clint1 (clathrin interactor 1)
- clta (clathrin light chain A)
- cltb (clathrin, light chain B)
- cltc (clathrin, heavy chain (Hc))
- cltcl1 (clathrin heavy chain like 1)
- epn2 (epsin2)
- epn3 (epsin 3)
- rassf10 (Ras association (RalGDS/AF-6) domain family (N-terminal) member 10)
- slc18a3 (solute carrier family 18 (vesicular acetylcholine transporter), member 3)
- ston1 (stonin 1)
- synrg (synergin, gamma)

GO term: clathrin-coated vesicle membrane
The lipid bilayer surrounding a clathrin-coated vesicle.
Identifier: GO:0030665
Parent terms: is a coated vesicle membrane; part of clathrin-coated vesicle
Child terms with annotated genes: trans-Golgi network transport vesicle membrane (17); clathrin vesicle coat (26); clathrin-coated endocytic vesicle membrane (7)
